Organism: Homo sapiens
Source: Harmonizome dataset GeneRIF Biological Term Annotations
Set type: biological term
Association: gene-biological term associations from literature-supported statements describing functions of genes
Measurement: association by literature curation

Genes (303):
ABCC1, ABCC10, ABCG2, ACAN, ACTN4, ADAM17, ADH1B, ADIPOQ, ADM, AKT1, ALDH2, ALDH3A1, AMD1, AMY1A, ANO1, ANXA1, AQP5, AR, AREG, ATF1, ATM, ATP6V1A, AVP, B2M, BCL2,
BDNF, BIRC5, BMAL1, BPI, BPIFA4P, BRCA1, BRCA2, BSG, CA6, CAMP, CASP3, CCL21, CCN5, CCND1, CD14, CD24, CD40, CD44, CD79A, CDH1, CDH12, CDKN1B, CDKN2A, CEACAM5, CHAF1B,
CHGA, CHRM1, CHRM3, CLDN3, CLDN7, COL17A1, CREB1, CREB3, CRP, CRTC1, CRTC3, CSTB, CTNNB1, CTNNBIP1, CTSD, CX3CL1, CX3CR1, CXCL10, CXCL12, CXCL13, CXCL9, CXCR4, CYLD, CYP17A1, DCC,
DDIT3, DEFA1, DEFA3, DEFB1, DEFB4A, DMBT1, DMP1, DNMT1, DNMT3A, DSG1, DSPP, EDN1, EDNRB, EGF, EGFR, EN1, ENG, ERBB2, ERBB3, ESR2, ETV6, EWSR1, EZR, F3, FAS,
FBLN7, FGF10, FGF2, FGF7, FGFR1, FHIT, FLT4, FOXP3, FPR2, FURIN, GADD45A, GATA3, GDF5, GMNN, GSK3B, GUCA2A, H4C16, HGF, HMCN1, HMGA2, HMGB1, HMMR, HOXB13, HRAS, HRH1,
HSPA1A, HTN1, HTN3, ICAM1, ID1, IFNG, IL12A, IL17A, IL18, IL1A, IL1B, IL21, IL23A, IL33, IL6, ITGA1, ITGA2, ITGB1, ITGB3, ITGB4, JUN, KIF1A, KIT, KLK10, KLK13,
KLK14, KLK8, KMT2A, KRT20, KRT7, LACRT, LCN2, LEF1, LEP, LPO, LRP1, LTB, LTF, LYN, LYZ, MAGEA3, MAML2, MAP2K4, MAPK1, MAPK14, MAPK3, MAPK8, MAPT, MCM2, MCM3,
MDM2, MEPE, MET, MKI67, MME, MMP2, MMP9, MSN, MTDH, MTNR1A, MUC1, MUC2, MUC4, MUC5B, MUC7, MYB, NCAM1, NCR3, NEDD4L, NES, NEWENTRY, NFKB1, NFKBIA, NGF, NOS2,
NOS3, NOTCH1, NOTCH4, NR3C1, NRP2, NTRK1, NTRK3, NUMB, OXT, P2RY2, PDCD4, PDE4D, PDGFA, PDGFB, PDPN, PEBP1, PELP1, PIK3CA, PIN1, PLAG1, PLAT, PPARG, PRDX1, PRKACA, PRKCD,
PRKD1, PROM1, PSMB9, PSMC6P1, PTEN, PTH, RAB11B, RB1, RB1CC1, RDX, REG1A, RELA, RETN, RO60, RUNX3, S100A7, SBSN, SCGB2A2, SDC1, SERPINB5, SKP2, SLC17A5, SLC22A12, SLC2A1, SLC5A5,
SLC6A4, SNAI2, SOX10, SPARC, SPHK1, SPN, SSB, ST2, STAG2, STAT1, STAT3, SUMO1, TGFB1, TGFB2, TGFB3, THBS2, TIMP1, TIMP2, TIMP3, TLK1, TLR2, TLR3, TMSB10, TMSB4X, TNF,
TNFRSF11B, TNFRSF1B, TNFSF12, TNFSF13B, TNNI3, TP53, TP63, TPST1, TPX2, TRIM21, TRPC1, TRPC3, TRPC6, TRPM2, TSC22D1, TSPO, TXN, USP22, VCAM1, VEGFA, VEGFC, VEGFD, VIM, WIF1, WWOX,
XRCC1, ZG16B, ZNF510

Gene list: salivary
